Cell type: Proximal tubular cell, Epithelium
Species: Mus musculus
Database: CellMarker 2.0
Cell Ontology: CL:1000839
Papers: Renal-Tubule Epithelial Cell Nomenclature for Single-Cell RNA-Sequencing Studies. Journal of the American Society of Nephrology : JASN 2019 (PMID 31253652)
Tissue: Epithelium
Condition: normal

Marker genes (2):
- Lrp2 (low density lipoprotein receptor-related protein 2): review (PMID 31253652)
- Slc34a1 (solute carrier family 34 (sodium phosphate), member 1): review (PMID 31253652)
